GO term: K63-linked deubiquitinase activity
Species: Homo sapiens
Database: Gene Ontology annotations
Description: Hydrolysis of a ubiquitin unit from a ubiquitinated protein linked via the Lys63 residue of ubiquitin.
Identifier: GO:0061578
Synonyms: K63-specific deubiquitinase activity; Lys63-specific deubiquitinase activity
Parent terms: is a deubiquitinase activity
Aspect: molecular function
Evidence codes: EXP inferred from experiment; IBA biological aspect of ancestor; IDA direct assay; IEA electronic annotation; IMP mutant phenotype; ISS sequence or structural similarity; NAS non-traceable author statement; TAS traceable author statement

Genes annotated directly (17):
- USP9X (ubiquitin specific peptidase 9 X-linked): enables, IDA PMID:30914461; IDA PMID:33378666
- OTUD4 (OTU deubiquitinase 4): enables, IDA PMID:29395066; IBA; IEA
- PSMD14 (proteasome 26S subunit, non-ATPase 14): enables, IMP PMID:32210007; TAS
- USP27X (ubiquitin specific peptidase 27 X-linked): enables, ISS; IEA
- ATXN3 (ataxin 3): enables, IDA PMID:22970133
- USP54 (ubiquitin specific peptidase 54): enables, IDA PMID:39587316; IEA
- USP8 (ubiquitin specific peptidase 8): enables, IDA PMID:16520378
- USP53 (ubiquitin specific peptidase 53): enables, IDA (has input LSR) PMID:39587316; IDA (has input MARVELD2) PMID:39587316; IEA
- OTUD5 (OTU deubiquitinase 5): enables, EXP PMID:17991829; IDA PMID:22245969; IMP PMID:33523931; IBA
- STAMBP (STAM binding protein): enables, IDA PMID:34425109; IEA; IBA
- DESI2 (desumoylating isopeptidase 2): enables, IMP PMID:28483520
- STAMBPL1 (STAM binding protein like 1): enables, IDA PMID:34425109; IDA (has input SESN2; part of positive regulation of TORC1 signaling) PMID:35114100; TAS; IEA; 1 more
- USP14 (ubiquitin specific peptidase 14): enables, EXP PMID:26620909
- BRCC3 (BRCA1/BRCA2-containing complex subunit 3): enables, IDA PMID:19202061; IDA (part of positive regulation of NLRP3 inflammasome complex assembly; has input NLRP3; directly positively regulates signaling adaptor activity) PMID:28943315; TAS
- CYLD (CYLD lysine 63 deubiquitinase): enables, IDA PMID:18313383; EXP PMID:26997266; IDA PMID:26997266; IDA (part of negative regulation of canonical NF-kappaB signal transduction) PMID:27746020; 3 more
- YOD1 (YOD1 deubiquitinase): enables, TAS (part of negative regulation of retrograde protein transport, ER to cytosol) PMID:24068323
- TNFAIP3 (TNF alpha induced protein 3): enables, EXP PMID:14748687; TAS

Complexes and other annotated entities (3):
- BRCA1-A complex: enables, NAS PMID:20656689
- BRISC complex: enables, NAS PMID:31253574
- BRISC-SHMT2 complex: enables, IDA PMID:31253574
